Factor: ZNF655 (zinc finger protein 655)
Species: Homo sapiens
Database: ChIP-Atlas target genes
Method: ChIP-seq peaks within 1 kb of the transcription start site, averaged over public experiments; at most 1,000 genes are listed

Genes ranked by mean peak score (45):
WDR74 DNAJB4 SIRT4 DDAH2 MTRNR2L2 USP17L5 USP17L30 USP17L29 USP17L28 USP17L27 USP17L26 USP17L25 USP17L24 SCAMP3 SCRIB C12orf57 POLD1 EXOSC6 POLDIP3 PPIL2 SLC35A2 MRPL40 HIRA NUP214 CUL7
TMEM191B POLR2J3 MRPL53 MYLIP HEXIM1 C6orf47 HIC2 BAG6 POMZP3 PYGO2 LOC101928120 FAM174C CHMP2A SELENOH NBPF1 CD320 DNAJC9 PDF NXF1 LZTR1
